MED6 (Saccharomyces cerevisiae): relations recorded in curated interaction databases

MED6 interacts with ADA2 (IntAct) [PMID 16429126]; CCR4 (BioGRID) [PMID 29158339]; EAF1 (IntAct) [PMID 16429126]; GPT2 (IntAct) [PMID 16554755]; MED1 (IntAct/BioGRID) [PMID 16429126, 16554755, 24882805]; MED11 (IntAct) [PMID 16429126, 16554755, 20154708, 21725323, 22579255, 23123849 and 1 more]; MED4 (IntAct/BioGRID) [PMID 9710620, 9892641, 16429126, 16554755, 24882805]; MED7 (IntAct/BioGRID) [PMID 9420330, 9710620, 11805826, 15710619, 16429126, 16554755 and 1 more]; MED8 (IntAct/BioGRID) [PMID 9710620, 16263706, 16429126, 16554755, 20154708, 21725323 and 5 more]; RAD51 (IntAct/BioGRID) [PMID 16554755]; RPL18A (IntAct) [PMID 16429126]; RPL30 (IntAct) [PMID 16429126]; RPL35A (IntAct) [PMID 16429126]; RPS17B (IntAct) [PMID 16429126]; SGF29 (IntAct) [PMID 16429126]; SPC25 (BioGRID) [PMID 17634282]; TAF1 (IntAct) [PMID 16429126]; TAF10 (IntAct) [PMID 16429126]; TAF11 (IntAct) [PMID 16429126]; TAF12 (IntAct) [PMID 16429126]; TAF3 (IntAct) [PMID 16429126]; TAF4 (IntAct) [PMID 16429126]; TAF5 (IntAct) [PMID 16429126]; TAF6 (IntAct) [PMID 16429126]; TAF7 (IntAct) [PMID 16429126].
MED6 interacts with TAF9 (IntAct) [PMID 16429126]; TRA1 (IntAct) [PMID 16429126]; YAP1 (IntAct/BioGRID) [PMID 16429126].
MED6 is in a complex with MED1 (IntAct) [PMID 14681455, 24550107]; MED11 (IntAct) [PMID 14681455, 24550107]; MED4 (IntAct) [PMID 14681455, 24550107]; MED7 (IntAct) [PMID 14681455, 24550107]; MED8 (IntAct) [PMID 14681455, 24550107].